PD127678
Homo sapiens, Probes & Drugs

Targets (7):
- GRIN2D (glutamate ionotropic receptor NMDA type subunit 2D): biochemical pActivity 5.8
- GRIN2B (glutamate ionotropic receptor NMDA type subunit 2B): biochemical pActivity 5.8
- GRIN3B (glutamate ionotropic receptor NMDA type subunit 3B): biochemical pActivity 5.8
- GRIN3A (glutamate ionotropic receptor NMDA type subunit 3A): biochemical pActivity 5.8
- GRIN2A (glutamate ionotropic receptor NMDA type subunit 2A): biochemical pActivity 5.8
- GRIN2C (glutamate ionotropic receptor NMDA type subunit 2C): biochemical pActivity 5.8
- GRIN1 (glutamate ionotropic receptor NMDA type subunit 1): biochemical pActivity 5.8
